Pathway: Glycolysis
Species: Homo sapiens
Database: SMPDB, Enrichment Map gene sets
Identifier: SMP0063478

Genes (14):
BPGM, G6PC3, ENO1, PGK2, PGAM1, PFKP, GALM, TPI1, GPI, GAPDHS, SLC2A13, PKM, HK1, ALDOB
